Organism: Homo sapiens
Source: Harmonizome dataset Pathway Commons Protein-Protein Interactions
Set type: interacting protein
Association: protein-protein associations from low-throughput or high-throughput protein-protein interaction data
Measurement: association by data aggregation

Genes (23):
- APP (amyloid beta precursor protein)
- CASP10 (caspase 10)
- ELAVL4 (ELAV like RNA binding protein 4)
- GMNN (geminin DNA replication inhibitor)
- H3C2 (H3 clustered histone 2)
- H4C6 (H4 clustered histone 6)
- HCFC1 (host cell factor C1)
- KANSL1 (KAT8 regulatory NSL complex subunit 1)
- KANSL2 (KAT8 regulatory NSL complex subunit 2)
- KANSL3 (KAT8 regulatory NSL complex subunit 3)
- KAT8 (lysine acetyltransferase 8)
- KDM1A (lysine demethylase 1A)
- LYAR (Ly1 antibody reactive)
- MCRS1 (microspherule protein 1)
- MSL1 (MSL complex subunit 1)
- MSL2 (MSL complex subunit 2)
- MSL3 (MSL complex subunit 3)
- OGT (O-linked N-acetylglucosamine (GlcNAc) transferase)
- PHF20 (PHD finger protein 20)
- TERT (telomerase reverse transcriptase)
- UBC (ubiquitin C)
- WDR5 (WD repeat domain 5)
- WWP1 (WW domain containing E3 ubiquitin protein ligase 1)

Set: PHF20L1
PHD finger protein 20-like 1.  (NCBI Entrez Gene Database, 51105)
Link: http://www.ncbi.nlm.nih.gov/gene/51105
